protein carboxyl O-methyltransferase activity (GO:0051998)
Mus musculus, miEAA, GO Annotations indirect mature

microRNAs (3):
mmu-let-7b-5p mmu-miR-17-5p mmu-miR-24-3p
